GO term: embryonic camera-type eye formation
Species: Homo sapiens
Database: Gene Ontology annotations
Description: The developmental process pertaining to the initial formation of a camera-type eye from unspecified neurectoderm. This process begins with the differentiation of cells that form the optic field and ends when the optic cup has attained its shape.
Identifier: GO:0060900
Parent terms: is a anatomical structure formation involved in morphogenesis; part of embryonic camera-type eye morphogenesis
Child terms with annotated genes: optic cup morphogenesis involved in camera-type eye development (6); lens placode formation involved in camera-type eye formation (1)
Aspect: biological process
Evidence codes: IMP mutant phenotype

Genes annotated directly (2):
- STRA6 (signaling receptor and transporter of retinol STRA6): involved in, IMP PMID:17273977
- TWIST1 (twist family bHLH transcription factor 1): involved in, IMP PMID:17070479

Further genes annotated to more specific terms (7):
PROX1, WNT5A, WNT16, SOX11, PHACTR4, PAX2, TFAP2A
